GO term: 'de novo' IMP biosynthetic process
Species: Xenopus tropicalis
Database: Gene Ontology annotations
Description: The chemical reactions and pathways resulting in the formation of IMP, inosine monophosphate, by the stepwise assembly of a purine ring on ribose 5-phosphate.
Identifier: GO:0006189
Synonyms: 'de novo' IMP anabolism; 'de novo' IMP biosynthesis; 'de novo' IMP formation; 'de novo' IMP synthesis
Parent terms: is a IMP biosynthetic process
Aspect: biological process
Evidence codes: IBA biological aspect of ancestor; IEA electronic annotation

Genes annotated directly (2):
- paics (phosphoribosylaminoimidazole carboxylase and phosphoribosylaminoimidazolesuccinocarboxamide synthase): acts upstream of or within, IEA | involved in, IBA
- atic (5-aminoimidazole-4-carboxamide ribonucleotide formyltransferase/IMP cyclohydrolase): acts upstream of or within, IEA | involved in, IBA

Genes annotated directly: acts upstream of or within, IEA (7):
- paics.2 (phosphoribosylaminoimidazole carboxylase, phosphoribosylaminoimidazole succinocarboxamide synthetase, gene 2)
- pfas (phosphoribosylformylglycinamidine synthase)
- gart (phosphoribosylglycinamide formyltransferase, phosphoribosylglycinamide synthetase, phosphoribosylaminoimidazole synthetase)
- LOC116408752 (trifunctional purine biosynthetic protein adenosine-3-like)
- LOC100485140 (trifunctional purine biosynthetic protein adenosine-3)
- adsl (adenylosuccinate lyase)
- ppat (phosphoribosyl pyrophosphate amidotransferase)
